# intrinsic apoptotic signaling pathway in response to hydrogen peroxide

Organism: Mus musculus
Source: Gene Ontology annotations
Aspect: biological process
Evidence codes: IDA direct assay; IEA electronic annotation; ISO sequence orthology

The series of molecular signals in which an intracellular signal is conveyed to trigger the apoptotic death of a cell. The pathway is induced in response to hydrogen peroxide (H2O2).

Genes annotated directly (3):
- Map2k4 (mitogen-activated protein kinase kinase 4): involved in, IDA (part of smooth muscle cell apoptotic process; occurs in vascular associated smooth muscle cell) PMID:24705900
- Pdcd10 (programmed cell death 10): involved in, ISO
- Stk25 (serine/threonine kinase 25 (yeast)): involved in, IEA; ISO

Identifier: GO:0036481
Synonyms: hydrogen peroxide-induced intrinsic apoptotic signaling pathway; intrinsic apoptotic signaling pathway in response to H2O2
Parent terms: is a intrinsic apoptotic signaling pathway in response to oxidative stress; part of hydrogen peroxide-mediated programmed cell death
